Organism: Homo sapiens
Source: Harmonizome dataset GeneRIF Biological Term Annotations
Set type: biological term
Association: gene-biological term associations from literature-supported statements describing functions of genes
Measurement: association by literature curation

Genes (8):
KIT IL33 CDK5RAP2 CXCL12 UROS CDKN1C EDN1 LGALS9

Gene set: cep
